gga-miR-6621-5p
Gallus gallus, miRDB v6.0

Method: targets predicted by MirTarget, scored from 50 to 100; a score above 80 is most likely real

Predicted targets, score 80 to 90 (24):
GRIA1, RNF38, MEF2A, LSM1, DGKD, MFNG, AQP3, CAND1, CLUL1, SLC17A5, PTPRE, PFKFB2, LOC428714, DOT1L, CEP128, RAB11AL, HEATR5B, RXRA, GREM2, ONECUT2, ZNF341, TRIM2, PRKD1, MAP3K7CL

Predicted targets, score 90 to 100 (4):
AK3 NHLH1 PRICKLE1 CUL3

Transcript models since retired from RefSeq, score 80 or more (21):
- XM_004934974
- XM_004938375
- XM_004945962
- XM_015279814
- XM_015280480
- XM_015283108
- XM_015283954
- XM_015284514
- XM_015285272
- XM_015285552
- XM_015287746
- XM_015287748
- XM_015289041
- XM_015289042
- XM_015289044
- XM_015291426
- XM_015291427
- XM_015292238
- XM_015298359
- XM_015299566
- XM_015299571
